LHX2 (LIM homeobox 2)
Homo sapiens, ChEA3 tissue library, colon

Content: genes co-expressed with the factor in samples of this tissue

Co-expressed genes (300):
NKX2-8, CSAG3, DIRAS1, MAGEB2, RASGEF1A, GSTM3P1, NKX6-1, MAGEA2, GTSF1, B4GALNT1, MAGEA3, HOXC9, SHISA8, KHSRPP1, PLAC8L1, GABRQ, SLC10A4, OTX1, FBXL16, TNNT1, ARL14EPL, LMX1B, KCNH3, CHD5, IRX4,
RTN4RL2, GABRD, NALF2, M1AP, KCNK13, DNAAF3, ELFN2, RAC3, CST6, NKX1-2, PRAME, PRRT4, GPAT2, RECQL4, BOP1, RBMXL2, MEIOSIN, ABHD10, TP73, ANKRD19P, SHOX2, SLC35F3, TAF9P3, CPNE7, PTH2,
HBE1, CSAG2, NPW, ISYNA1, CDT1, KHDC1L, ARHGEF19, RP1-85D24.1, UBE2O, CILP2, AP3S1, AKAP12, TNNI3, SYTL3, CCDC137, PNPLA5, ICAM5, GRIN2D, NME1, PABIR2, POP1, PPRC1, CTB-60B18.23, PITX3, CTU2,
GCSH, ANKRD11, HS3ST1, UTP4, SLC22A31, KCNQ2, PLK1, TYMS, KIF18B, TMEM221, RP11-281P11.1, RP5-882O7.1, TMEM151A, LAPTM4B, AC026954.6, PRMT5, DKK1, SRP68, SPINDOC, TLX3, LARGE2, FBXO41, RP11-11A9.1, FAAHP1, WNT3A,
LRFN1, ZIC2, SULT4A1, PDP1, RP11-21I4.3, GBX1, STIP1, POLR3G, MCIDAS, ALYREF, HS6ST2, MSLNL, NOC2L, HGS, WNT10B, NUP188, CDCA5, KREMEN2, CRLF1, POMGNT2, PAX2, FOXD4L4, ATAD3A, SNAPC4, UNC13A,
UBE2S, ESPL1, HCN4, AMH, XAB2, TONSL, ACTR5, PKN3, SYT3, CGB7, HSP90AB1, KHSRP, VARS1, ONECUT3, TUBG1, ARHGAP39, CPA4, ANKRD40, DHX30, NT5C3B, FRMD5, SLC27A6, DNMT1, PWWP3B, KLHL17,
CYP24A1, EMC8, RTBDN, CCNE1, DMKN, NACC1, CTD-2318O12.1, ADGRL1, PUF60, EME1, PARP2, EXOSC9, RRP9, AOC2, RPRML, KPNA2, SLC6A17, TRIM28, GTPBP3, UCN, TK1, FOXD4, RP11-114H23.3, NUP85, FASN,
FOXC1, RNPS1, KLC2, KRTAP2-5P, RBP7, GFY, ZNF385B, GUCA1B, SH2D5, PKMYT1, MRPS23, GAL, CCDC124, MKI67, PA2G4, PABPC4, KRT32, CFAP77, RP11-551L14.7, KRTAP2-4, CCNF, KIFC1, PPP1R1C, PYCR1, HIGD1AP4,
USP39, GNB3, LRIT3, MAGEB17, NLRP2, RP11-168A11.4, RAB38, LMNB2, NTSR1, TWNK, CFAP46, AC068134.10, NMU, RP11-381E24.1, CBX1, CDR2L, RAD23B, FKBP4, CDC20, FOXK2, CSF2RBP1, FANCA, INCENP, FSD1, HAS3,
TUBGCP3, CHAF1A, CYP4F22, AC132008.1, CDH22, SLC16A8, HEATR6, TGFBR3L, DHX37, PPAN-P2RY11, GINS2, MDC1, LRRC59, DBNDD1, ANKRD63, GOLGA8K, AMZ2, RPA1, TERF2, POLRMT, BCORL1, PDCD11, LYAR, C2CD4C, RTN4RL1,
UTP18, TCOF1, NEIL2, NAT10, HNRNPM, MCMBP, TECTA, SLC4A11, NOB1, SPDYC, RNF182, SIX4, PLEKHN1, PRPF8, STMN3, TMEM201, FOSL1, FOXD4L1, CCT3, XRCC6, RP11-451F20.1, WNT16, CACNA1B, CDK2, TEDC2,
MTHFD1L, SHCBP1, PPP2R2C, PRMT1, HNRNPD, TSPAN5, NOP2, SSRP1, PWP2, NXPH4, OR51B4, CCT8, DRC4, HMGA1, GPR87, TUBB4A, MCM5, TXNRD3, CBX2, EEF1A2, BYSL, PSMC5, AC004383.3, ERRFI1, TAFA3
